Disease: dystonia 22, juvenile-onset
Species: Homo sapiens
Database: Rat Genome Database disease ontology annotations
Description: A dystonia characterized by progressive, generalized dystonia associated with cognitive decline and cerebellar atrophy on brain imaging that has material basis in homozygous loss-of-function mutation in the TSPOAP1 gene (610764) on chromosome 17q22.
Identifier: DOID:0060966
Synonyms: DYT22JO
Parent terms: is a autosomal recessive disease; is a dystonia
Evidence codes: IAGP association of genotype and phenotype

Genes annotated directly (1):
- TSPOAP1 (TSPO associated protein 1): IAGP from OMIM; IAGP from ClinVar PMID:25741868
